decreased inositol phosphate phosphatase activity
Schizosaccharomyces pombe, PomBase single-locus phenotype annotations

A molecular function phenotype in which the observed rate of an inositol phosphate phosphatase activity is decreased.

Identifier: FYPO:0005484
Synonyms: reduced inositol phosphate phosphatase activity
Parent terms: is a decreased catalytic activity; is a abnormal inositol phosphate phosphatase activity

Genes whose perturbation gives this phenotype (1):
- asp1 (inositol hexakisphosphate kinase/inositol pyrophosphate synthase): asp1-C814S (amino_acid_mutation, Not assayed or wild type, Enzyme assay data) PMID:26422458; asp1-C839S (amino_acid_mutation, Not assayed or wild type, Enzyme assay data) PMID:26422458; asp1-C663S,C864S (amino_acid_mutation, Not assayed or wild type, Enzyme assay data) PMID:26422458
